hexose-phosphate:phosphate antiporter activity
Escherichia coli K-12, Gene Ontology annotations

Enables the transfer of a solute or solutes from one side of a membrane to the other according to the reaction: hexose phosphate(out) + phosphate(in) = hexose phosphate(in) +  phosphate(out).

Identifier: GO:0015526
Synonyms: hexose-phosphate:inorganic phosphate antiporter activity
Parent terms: is a hexose phosphate transmembrane transporter activity; is a organophosphate:phosphate antiporter activity
Child terms with annotated genes: glucose 6-phosphate:phosphate antiporter activity (3)
Aspect: molecular function
Evidence codes: IDA direct assay

Genes annotated directly (1):
- uhpT (hexose-6-phosphate:phosphate antiporter): enables, IDA PMID:3283129; IDA PMID:3522583

Further genes annotated to more specific terms (2):
- glpT (sn-glycerol 3-phosphate:phosphate antiporter)
- uhpC (inner membrane protein sensing glucose-6-phosphate)
